Shoulder girdle muscle atrophy
Homo sapiens, DisGeNET, all sources

UMLS: C1847766
Class: Finding

Score 0.1 to 0.3 (12):
- ACTB (actin beta)
- DES (desmin)
- FRG1 (FSHD region gene 1)
- MYH7 (myosin heavy chain 7)
- SGCB (sarcoglycan beta)
- TPM3 (tropomyosin 3)
- VCP (valosin containing protein)
- GNE (glucosamine (UDP-N-acetyl)-2-epimerase/N-acetylmannosamine kinase)
- TRIM32 (tripartite motif containing 32)
- HSPB8 (heat shock protein family B (small) member 8)
- TRPV4 (transient receptor potential cation channel subfamily V member 4)
- FKRP (fukutin related protein)
